Gene group: MicroRNA MIR376 family (MIR376)
Species: Homo sapiens
Database: HGNC gene groups
Description: References: PMID:26940843.
Identifier: HGNC group 1777
Parent terms: subgroup of MicroRNAs (MIR)

Members (4):
- MIR376A1 (microRNA 376a-1)
- MIR376A2 (microRNA 376a-2)
- MIR376B (microRNA 376b)
- MIR376C (microRNA 376c)
